GO term: glyoxylate reductase activity
Species: Gallus gallus
Database: Gene Ontology annotations
Description: Catalysis of the reaction: glycolate + NAD(P)+ = glyoxylate + NAD(P)H.
Identifier: GO:0106345
Parent terms: is a oxidoreductase activity, acting on the CH-OH group of donors, NAD or NADP as acceptor
Child terms with annotated genes: glyoxylate reductase (NADPH) activity (4)
Aspect: molecular function
Evidence codes: IEA electronic annotation

Genes annotated directly: enables, IEA (4):
GRHPR, A0A8V0Y4H3, LOC420807, LOC420808
